LYSMD1 (Homo sapiens): relations recorded in MSigDB transcription factor motif sets

LYSMD1 has its expression controlled by ESRRA; HNF1A; HNF4A; LEF1; NR2F2; PITX2; PPARA; PPARG; RFX1; STAT1; TCF4.